Organism: Bos taurus
Source: Gene Ontology annotations
Aspect: cellular component
Evidence codes: IBA biological aspect of ancestor; IEA electronic annotation; ISS sequence or structural similarity

Genes annotated directly (6):
- H1-3 (H1.3 linker histone, cluster member): is active in, IBA
- H1-4 (H1.4 linker histone, cluster member): is active in, IBA
- TRNP1 (TMF1 regulated nuclear protein 1): colocalizes with, IEA
- H1-1 (H1.1 linker histone, cluster member): is active in, IBA | located in, IEA
- SP1 (Sp1 transcription factor): is active in, IEA
- H1-2 (H1.2 linker histone, cluster member): is active in, IBA | located in, IEA

Genes annotated directly: located in, IEA (32):
- RUVBL2 (RuvB like AAA ATPase 2)
- H2AZ1 (H2A.Z variant histone 1)
- RNF2 (ring finger protein 2)
- SKIC3 (SKI3 subunit of superkiller complex)
- TRIM24 (tripartite motif containing 24)
- ICE1 (interactor of little elongation complex ELL subunit 1)
- DNMT3A (DNA methyltransferase 3 alpha)
- CTR9 (CTR9 homolog, Paf1/RNA polymerase II complex component)
- KMT2E (lysine methyltransferase 2E (inactive))
- SETD5 (SET domain containing 5)
- POU4F2 (POU class 4 homeobox 2)
- CBX2 (chromobox 2)
- NR1H4 (nuclear receptor subfamily 1 group H member 4)
- EXOSC4 (exosome component 4)
- BCAS3 (BCAS3 microtubule associated cell migration factor)
- SIRT1 (sirtuin 1)
- ZC3H8 (zinc finger CCCH-type containing 8)
- SMARCA4 (SWI/SNF related, matrix associated, actin dependent regulator of chromatin, subfamily a, member 4)
- ELL (elongation factor for RNA polymerase II)
- ESR1 (estrogen receptor 1)
- TCF23 (transcription factor 23)
- ID2 (inhibitor of DNA binding 2)
- JUN (Jun proto-oncogene, AP-1 transcription factor subunit)
- KLF4 (KLF transcription factor 4)
- EXOSC10 (exosome component 10)
- CECR2 (CECR2 histone acetyl-lysine reader)
- EXOSC3 (exosome component 3)
- HIF1A (hypoxia inducible factor 1 subunit alpha)
- POLR2A (RNA polymerase II subunit A)
- LOC528006 (histone H2A-Bbd (H2A Barr body-deficient)-like)
- ALKBH1 (alkB homolog 1, histone H2A dioxygenase)
- TRIM28 (tripartite motif containing 28)

Genes annotated directly: located in, ISS (5):
- ICE2 (interactor of little elongation complex ELL subunit 2)
- PSIP1 (PC4 and SFRS1 interacting protein 1)
- RBMXL2 (RBMX like 2)
- SKIC8 (SKI8 subunit of superkiller complex)
- UHRF1 (ubiquitin like with PHD and ring finger domains 1)

GO term: euchromatin
A dispersed and relatively uncompacted form of chromatin that is in a transcription-competent conformation.
Identifier: GO:0000791
Synonyms: transcriptionally active chromatin
Parent terms: is a chromatin
